arabinan endo-1,5-alpha-L-arabinosidase activity
Aspergillus nidulans FGSC A4, Gene Ontology annotations

Catalysis of the endohydrolysis of (1->5)-alpha-arabinofuranosidic linkages in (1->5) arabinans.

Identifier: GO:0046558
Parent terms: is a hydrolase activity, hydrolyzing O-glycosyl compounds
Aspect: molecular function
Evidence codes: IBA biological aspect of ancestor; IDA direct assay; IEA electronic annotation

Genes annotated directly (4):
- abnC: enables, IDA PMID:16844780; IBA; IEA
- abnA: enables, IBA; IEA
- abnB: enables, IDA PMID:16844780; IBA; IEA
- abnD: enables, IBA; IEA
